# neuronal intestinal dysplasia type A

Organism: Caenorhabditis elegans
Source: Alliance of Genome Resources disease annotations
Evidence codes: IEA electronic annotation

An intestinal pseudo-obstruction that is characterized by congenital hypoplasia or aplasia of the sympathetic innervation of the intestine.

Associated genes (1):
- let-23 (Receptor tyrosine-protein kinase let-23;receptor protein-tyrosine kinase): implicated via orthology, IEA based on ERBB3 (Hsa)

Identifier: DOID:0080679
Synonyms: NID A
Parent terms: is a intestinal pseudo-obstruction; is a Familial Visceral Neuropathy
